serotonergic neuron axon guidance
Rattus norvegicus, Gene Ontology annotations

The chemotaxis process that directs the migration of an axon growth cone of a serotonergic neuron to a specific target site in response to a combination of attractive and repulsive cues.

Identifier: GO:0036515
Synonyms: 5-HT axon guidance; serotonergic axon guidance
Parent terms: is a axon guidance
Child terms with annotated genes: chemoattraction of serotonergic neuron axon (1)
Aspect: biological process
Evidence codes: IEA electronic annotation; ISO sequence orthology

Genes annotated directly (3):
- Fzd3 (frizzled class receptor 3): involved in, IEA; ISO
- Celsr3 (cadherin, EGF LAG seven-pass G-type receptor 3): involved in, ISO
- Vangl2 (VANGL planar cell polarity protein 2): involved in, IEA; ISO

Further genes annotated to more specific terms (1):
- Wnt5a (Wnt family member 5A)
